# PMC8033524-EMMM-13-e13162-s004.xlsx-d GREAT On NFIB Bound-Genes HF-Unnamed 0 NFIB

Organism: Homo sapiens
Source: Enrichr library Rummagene transcription factors
Set type: gene sets mined from supplementary tables of open-access papers
Resource: https://rummagene.com/

Genes (1547):
AACS, AATF, ABCC10, ABCC4, ABHD14A, ABHD4, ABI2, ABT1, ACADVL, ACBD5, ACD, ACIN1, ACOT11, ACOT9, ACP3, ACTN1, ACTR2, ACVR1B, ACVR2B, ACY1, ADAM17, ADAMTSL1, ADCY3, ADD1, ADGRA3,
ADK, ADNP, ADO, ADORA2A, ADPGK, ADSL, ADSS2, ADTRP, AEN, AGO1, AGPS, AHCTF1, AHCYL1, AKAP11, AKAP13, ALDH3A2, ALDH3B1, ALDH3B2, ALDH6A1, ALDH9A1, ALG1, ALG10, ALG10B, ALG14, ALG1L2,
ALKBH1, ALKBH5, AMACR, AMBRA1, AMMECR1L, AMPD2, ANAPC4, ANAPC5, ANGPTL2, ANGPTL7, ANKHD1, ANKHD1-EIF4EBP3, ANKLE1, ANKLE2, ANKRD10, ANKRD42, ANO6, ANP32A, ANP32B, ANP32CP, ANTKMT, ANXA11, ANXA8, ANXA8L1, AOX1,
AP1S2, AP2A2, AP3S2, AP5B1, AP5Z1, APBB2, APH1B, APLF, APOE, AQP9, ARCN1, ARF4, ARF6, ARHGAP12, ARHGAP17, ARHGEF16, ARHGEF5, ARIH1, ARL4A, ARL6IP1, ARMC10, ARPC3, ARPC5, ARRDC2, ARRDC4,
ASB3, ASPH, ASPHD1, ASXL1, ATAD2, ATAD2B, ATF3, ATF7, ATG16L1, ATG16L2, ATG4D, ATG9A, ATL2, ATOSA, ATP2B4, ATP5MC1, ATP5MG, ATP5MGL, ATP5PO, ATP6V0D1, ATP8A1, ATP8B1, ATRAID, ATRIP, ATXN7L1,
ATXN7L2, ATXN7L3, AXL, AZI2, AZIN1, B3GALNT2, B3GALT6, B3GNT2, B3GNT8, B4GALT7, BAIAP2L1, BAMBI, BAP1, BBIP1, BBS2, BCAM, BCAR3, BCAS2, BCAS3, BCKDHA, BCL10, BCL2L1, BCL7B, BET1L, BFAR,
BIN1, BIRC6, BLMH, BMP7, BMP8A, BMP8B, BMS1, BNIP3, BOLA2, BOLA2B, BRF1, BRIP1, BZW1, C1GALT1C1, C1QTNF5, C2CD3, CAAP1, CACFD1, CACYBP, CAMKMT, CAND1, CAPN10, CAPRIN2, CARHSP1, CASTOR1,
CAV1, CAV2, CAVIN3, CBLB, CBY1, CCDC117, CCDC127, CCDC134, CCDC17, CCDC174, CCDC22, CCDC28A, CCDC57, CCDC62, CCDC71, CCDC85C, CCDC9, CCL2, CCL7, CCM2, CCN1, CCN5, CCNC, CCNE1, CCNF,
CCNG1, CCNG2, CCNL1, CCNO, CCNT2, CCT4, CCZ1, CCZ1B, CD151, CD164L2, CD55, CD82, CDC20, CDC25B, CDC25C, CDC42EP4, CDC42SE2, CDC5L, CDH1, CDH3, CDH4, CDK1, CDK11A, CDK11B, CDK4,
CDK5, CDK5R1, CDK5RAP3, CDKL2, CDNF, CDV3, CENPI, CENPN, CENPU, CEP135, CEP164, CEP20, CEP68, CERCAM, CERS5, CETN3, CFAP20, CFAP210, CGNL1, CHAC1, CHAF1B, CHD9, CHFR, CHID1, CHKB,
CHMP3, CHMP7, CHORDC1, CHST2, CIC, CITED2, CKAP2, CLCC1, CLCN7, CLDN12, CLDN25, CLDN8, CLEC2D, CLK4, CLPTM1L, CLPX, CLU, CLYBL, CMSS1, CMTM8, CMYA5, CNNM2, CNOT10, CNOT6, CNOT8,
CNOT9, CNST, CNTRL, COA5, COG3, COG6, COL16A1, COLGALT1, COMMD1, COMMD6, COMMD9, COP1, COPB1, COPS3, COPS4, COPS6, COPS7A, COPS8, COPZ1, COX18, COX20, COX5A, COX6A1, COX7A2L, COXFA4,
CPPED1, CPSF1, CPT2, CREB5, CRNN, CRYBG2, CRYGN, CRYZL1, CS, CSDE1, CST3, CTBS, CTF1, CTH, CTNND1, CTU1, CUL7, CUTA, CWC22, CYB561D1, CYB5A, CYB5B, CYB5D2, CYB5R1, CYCS,
CYP46A1, CYP51A1, CYSTM1, DAD1, DAP3, DAPK3, DAPL1, DARS1, DBR1, DCAKD, DCLRE1B, DCP1A, DCUN1D3, DDB2, DDHD2, DDIT3, DDO, DDX20, DDX21, DDX24, DDX28, DDX39B, DDX41, DDX42, DDX46,
DDX51, DDX55, DDX59, DECR2, DEDD2, DEGS1, DENND4C, DENND6B, DERL1, DEXI, DGCR8, DHCR7, DHRS11, DHX35, DIABLO, DIMT1, DIRAS2, DLAT, DLX5, DNAAF10, DNAI7, DNAJA3, DNAJB9, DNAJC1, DNAJC14,
DNAJC16, DNAJC2, DNAJC5, DNAJC9, DNM1L, DPH3, DPH3P1, DPP3, DSC3, DSEL, DSTYK, DTWD1, DTYMK, DUS4L, DUSP1, DUSP11, DXO, DYNC1I2, DYNC2H1, DYNLT4, DZIP3, E2F4, E4F1, EBPL, ECD,
ECH1, ECHDC3, ECI1, ECI2, ECSIT, ECT2, EDEM3, EDN2, EEF1A1, EEF1A1P5, EEF1E1, EEF2, EFCAB14, EFR3B, EFS, EGR1, EHD4, EIF1, EIF2A, EIF2B1, EIF2B2, EIF2D, EIF3K, EIF4E2, EIF4G1,
EIF4G3, ELAC2, ELK1, ELOA, ELOC, ELOVL1, EMC3, EMC6, ENDOD1, ENDOV, ENTPD6, EPG5, EPHA3, EPN3, EPRS1, EPS15L1, EPS8L1, ERBB2, ERCC1, ERCC3, ERCC5, ERCC6L2, ERI3, ERO1A, ESCO1,
ESYT2, ETFA, ETS1, EVA1A, EVA1C, EVI5L, EVPL, EXD1, EXOC4, EXOC6B, EXOG, EXOSC1, F2RL1, FAF1, FAM117B, FAM161B, FAM167A, FAM20A, FAM222B, FAM3C, FAM50B, FAM76B, FANCB, FANCE, FAR1,
FARSB, FBXL3, FBXL4, FBXO5, FBXO7, FBXO8, FBXW2, FBXW9, FCGBP, FCGRT, FCHO2, FECH, FERMT1, FHAD1, FKBP2, FLAD1, FLT3LG, FMN1, FNBP4, FOSL1, FOXC1, FPGT, FREM2, FTH1, FUBP1,
FUCA2, FUOM, FXR2, FXYD3, FZD2, FZD3, FZD4, G3BP1, GAB1, GABPA, GABRE, GADD45A, GALC, GALE, GALK2, GALNS, GALNT15, GALNT18, GATAD2A, GATB, GATD1, GCAT, GCDH, GCH1, GDI2,
GFM1, GFOD2, GFRA1, GHDC, GHITM, GIGYF2, GINM1, GINS4, GIPC1, GJB5, GK5, GLB1L2, GLS, GLS2, GMFB, GNAI1, GNMT, GOLGA7, GOLGB1, GOLIM4, GOLPH3L, GOSR1, GPATCH2, GPATCH8, GPBP1,
GPC4, GPN1, GPN3, GPR146, GPR75-ASB3, GPRIN3, GPX1, GPX2, GRAMD1C, GRAMD2A, GRAMD2B, GRAMD4, GRHL2, GRHL3, GRHPR, GRK6, GRPEL2, GSK3B, GSTM1, GSTM5, GSTO1, GTF2A2, GTF2B, GTPBP4, GUCA2A,
GYS1, H4C1, H4C11, H4C12, H4C13, H4C14, H4C15, H4C16, H4C2, H4C3, H4C4, H4C5, H4C6, H4C8, H4C9, HACE1, HADHB, HAUS6, HBP1, HDDC2, HDGF, HDGFL2, HEBP1, HEBP2, HECA,
HELLS, HERPUD2, HEXIM2, HIF1AN, HIRIP3, HJURP, HM13, HMGB2, HMGXB3, HNRNPA2B1, HNRNPH3, HNRNPR, HNRNPUL1, HNRNPUL2, HOGA1, HR, HSCB, HSD3B7, HSDL1, HSP90AA1, HSP90AA4P, HSPA12A, HSPA13, HSPA2, HSPA4,
HSPA9, HSPB2, HSPBP1, HSPH1, HTRA1, HTT, HUS1, HYCC2, HYLS1, ICAM4, IDNK, IER5L, IFNAR1, IFNAR2, IFNGR1, IFT27, IFT57, IGSF9B, IL15, IL20RB, IL22RA1, IL4I1, ILKAP, IMPDH2, INCENP,
INO80, INPPL1, INTS10, INTS2, INTS4, IPO11, IPO4, IPO8, IQCB1, IQCC, IQGAP1, IQSEC3, IQUB, IREB2, IRF2BPL, IRX5, ISYNA1, ITGAV, ITM2B, IVNS1ABP, JARID2, JKAMP, JTB, KANSL2, KAT5,
KBTBD7, KCNJ2, KCTD15, KDM2A, KDM5A, KDM5B, KDSR, KIF11, KIF18A, KIF19, KIF24, KIF5B, KIZ, KLC1, KLC3, KLF3, KLF5, KLHDC3, KLHL12, KLHL25, KLHL33, KLHL35, KLK10, KMT2A, KMT2B,
KMT5C, KNTC1, KRT80, KRTAP11-1, KSR1, KXD1, L3MBTL1, LACTB, LAD1, LAMP1, LAMTOR1, LAMTOR2, LAPTM4A, LARS2, LAS1L, LDLRAD3, LENG1, LEPROT, LETM1, LETM2, LGALS3, LGMN, LHX2, LIG3, LIMCH1,
LIMK2, LIN54, LINS1, LIPA, LIPK, LLPH, LMBR1, LMF1, LMLN, LMNA, LPAR1, LPAR6, LRATD1, LRIG3, LRPPRC, LRRC49, LRRC58, LRRC8A, LRRFIP1, LRTOMT, LSM14B, LSM4, LTBP2, LUC7L, LUZP1,
LYPLA2, LYRM1, LYRM7, LZTFL1, LZTR1, MAB21L3, MACO1, MAD2L1, MADD, MAGOHB, MAGT1, MALSU1, MALT1, MAN2B2, MAP3K2, MAP3K3, MAP7D1, MAPK12, MAPK14, MAPK3, MAPKAP1, MAPKAPK3, MARS2, MAST4, MAT2A,
MATN2, MATR3, MAVS, MAX, MBD1, MBLAC2, MCCC1, MCCC2, MCFD2, MCL1, MCM5, MCOLN1, MCRIP2, MDC1, MDH1, MDH2, MDP1, ME2, MED1, MED11, MED18, MED31, MED6, MEN1, MESD,
METRNL, METTL1, METTL18, METTL21A, METTL25, METTL3, MFRP, MGAT4A, MGLL, MGME1, MGST3, MIDEAS, MIF, MIF4GD, MIIP, MIMS2, MINDY4, MITD1, MKKS, MKNK1, MLST8, MLXIPL, MMS19, MMS22L, MNMIP1,
MNS1, MOB1A, MOB3A, MORN2, MPC2, MPHOSPH10, MPP7, MPZL1, MPZL3, MRGPRF, MRPL12, MRPL15, MRPL28, MRPL34, MRPL38, MRPL39, MRPL44, MRPL9, MRPS14, MRPS15, MRPS24, MRPS26, MRPS31, MSH6, MSRB1,
MTERF2, MTF2, MTHFD2, MTIF3, MTMR12, MTMR6, MTX1, MXD4, MYCBP, MYCBP2, MYH10, MYO1E, MYO6, MYSM1, NAA25, NAA30, NAA38, NAA40, NACA, NACAD, NACC2, NADK2, NANS, NAPB, NARS1,
NCAPG2, NCBP2, NCBP2L, NCDN, NCKAP5, NDE1, NDUFA10, NDUFA5, NDUFA6, NDUFB2, NDUFB7, NDUFS7, NECTIN4, NEDD4L, NEMP2, NEU1, NEURL2, NFAT5, NFKBIA, NFRKB, NFU1, NHLRC2, NIFK, NKAIN3, NLK,
NME5, NOC2L, NOCT, NOL11, NOL12, NOLC1, NOP56, NOS1AP, NPHP3, NR4A1, NR4A3, NR6A1, NRAS, NRBP2, NRIP1, NSA2, NSFL1C, NSUN3, NSUN4, NT5C, NTSR2, NUBPL, NUCB2, NUDT18, NUDT8,
NUFIP2, NUMA1, NUP133, NUP153, NUP210, NUP214, NUP43, NUP50, NUP58, NUP85, NUP98, NUTF2, NVL, NXN, NXT1, NYAP1, OASL, OCIAD2, OIP5, OPLAH, ORMDL3, OSBP, OSBPL8, OSMR, OVOL1,
OXCT1, P2RX7, P2RY1, PACC1, PAIP2, PALMD, PANK1, PARS2, PAXIP1, PBRM1, PBX1, PCBP2, PCDH7, PCGF5, PCGF6, PCM1, PCNA, PCSK5, PCYT1A, PDCD11, PDHB, PDIA4, PDIA5, PDRG1, PDSS1,
PDSS2, PDZD8, PELO, PET100, PEX11B, PFKFB2, PFKL, PFN2, PGP, PGRMC2, PGS1, PHB2, PHLPP1, PHOSPHO1, PHPT1, PIAS4, PICK1, PIGO, PIGU, PIK3C2A, PIK3IP1, PIK3R3, PIP5K1A, PJA2, PLA2G2F,
PLAA, PLB1, PLBD2, PLCD1, PLCXD1, PLCXD2, PLD3, PLEKHA1, PLEKHG1, PLEKHN1, PLK4, PM20D2, PMS1, PNISR, PNPO, PNRC2, POFUT2, POLA1, POLD1, POLD3, POLD4, POLDIP3, POLE4, POLG, POLI,
POLM, POLR1A, POLR2B, POLR2E, POLR2I, POLR2M, POLR3A, POLR3D, POP7, POR, POU3F2, PPID, PPM1D, PPM1K, PPM1L, PPP1CB, PPP2CA, PPP2R1B, PPP2R3A, PPP2R5C, PPP4R3A, PPP4R3B, PPP6C, PPP6R1, PPWD1,
PRCC, PRDX3, PRELID3B, PRKCD, PRKCZ, PRKN, PRMT5, PRND, PRPF18, PRPF3, PRR14, PSAPL1, PSKH1, PSMB1, PSMD12, PSMD14, PSMD3, PSMD4, PSME2, PSTK, PTGES3, PTMA, PTP4A1, PTPN18, PTPN4,
PUF60, PWWP2A, PXDC1, PYM1, PYURF, QKI, QRICH1, RAB3D, RAB3GAP2, RAB4B, RAB8A, RAB8B, RABEP2, RABIF, RAD21, RAD50, RAD51D, RAD54L, RAD54L2, RAD9B, RAE1, RALGAPB, RANBP3, RANGAP1, RAP2B,
RAPGEF3, RAPGEF6, RASSF4, RASSF9, RB1CC1, RBCK1, RBM14, RBM14-RBM4, RBM15, RBM15B, RBM17, RBM25, RBMX, RBX1, RC3H1, RCAN3, RCC1, RCCD1, RCOR1, RDH14, RELL1, RETSAT, RFC4, RFLNB, RFXAP,
RGL2, RHBDD3, RHBG, RHOT1, RIC8B, RIOK2, RIOK3, RIPK1, RMND5A, RNF103-CHMP3, RNF13, RNF14, RNF141, RNF168, RNF170, RNF185, RNF19A, RNF2, RNF39, RNF40, RNF6, RNPS1, ROGDI, ROM1, RPA1,
RPA2, RPA3, RPAIN, RPF1, RPL14, RPL18A, RPL24, RPL27, RPL29, RPL37, RPN1, RPN2, RPP38, RPP40, RPS19, RPS19BP1, RPS2, RPS20, RPS27L, RPS4X, RPS6KA2, RPS6KA5, RPS6KB1, RRM1, RRN3,
RRN3P2, RRP36, RSAD1, RSL1D1, RWDD1, S100A14, SAFB, SAMD12, SAMHD1, SAP130, SARDH, SASS6, SBK1, SC5D, SCAF11, SCAI, SCAMP1, SCARB2, SCD, SCIN, SCX, SDF2L1, SDHAF3, SEC11A, SEC14L2,
SEC22A, SEC22B, SEC23A, SEC24D, SECISBP2L, SEL1L, SELENBP1, SELENOK, SELENOM, SEMA3C, SEMA3E, SEMA6A, SERF2, SERGEF, SERINC5, SERPINA9, SERPINB2, SERPINB5, SERPINH1, SESN1, SETD1A, SETD7, SETMAR, SF3A2, SF3A3,
SF3B1, SF3B2, SFR1, SFSWAP, SFT2D2, SGCD, SGTA, SH3BGRL2, SH3BP1, SH3GL1, SH3TC2, SHLD2, SHMT1, SIAH2, SIL1, SIPA1, SKA2, SKAP2, SKIC3, SKIC8, SLC10A6, SLC12A9, SLC1A5, SLC20A1, SLC25A12,
SLC25A14, SLC25A15, SLC25A35, SLC25A36, SLC25A51, SLC25A52, SLC26A6, SLC30A9, SLC33A2, SLC35A2, SLC35B1, SLC35F5, SLC38A10, SLC39A6, SLC39A9, SLC44A2, SLC46A1, SLC46A3, SLC48A1, SLC66A1, SLC66A3, SLC68A1, SLC7A4, SLC7A6OS, SLIT2,
SLMAP, SLX4IP, SMAD1, SMARCA4, SMC2, SMO, SMPD1, SMTNL2, SNAI2, SNIP1, SNRNP35, SNRPB, SNRPD3, SNRPG, SNRPGP15, SNW1, SNX12, SNX14, SNX16, SOD1, SOS1, SPACDR, SPARC, SPART, SPC25,
SPCS3, SPHK1, SPINT1, SPPL2B, SPRED2, SPTAN1, SPTY2D1, SREBF2, SRR, SRSF1, SSBP2, SSH2, SSR3, STAM, STARD13, STARD9, STAT1, STEAP4, STIP1, STK35, STK38, STOM, STOML1, STT3B, STX5,
STXBP1, SUCO, SUMF2, SURF6, SUZ12, SYF2, SYVN1, TAB3, TACC2, TACO1, TAF13, TAF3, TAF6, TAF8, TAF9, TAMALIN, TAMM41, TAOK1, TAPBP, TARS1, TATDN1, TBC1D22A, TBC1D7, TBC1D8B, TCHP,
TEC, TECPR1, TECPR2, TENT5B, TEX14, TEX2, TFRC, TGFBRAP1, THADA, THAP12, THEM4, THG1L, THOC1, TIMM13, TIMM22, TIMM23, TIMM23B, TIPE1, TIPE2, TIPIN, TK1, TLCD4, TLCD5, TLE4, TMCC3,
TMCO1, TMEM109, TMEM115, TMEM120A, TMEM126A, TMEM126B, TMEM150A, TMEM176A, TMEM177, TMEM179B, TMEM183A, TMEM183BP, TMEM203, TMEM205, TMEM209, TMEM232, TMEM33, TMEM60, TMEM70, TMEM72, TMEM79, TMEM87A, TMTC4, TMX1, TNC,
TNFRSF18, TNFSF13, TNRC6A, TNS4, TOB2, TOM1L1, TOMM6, TOMT, TOPBP1, TOPORS, TPP2, TPPP, TPR, TRAF2, TRAPPC3L, TRDMT1, TREX1, TRIM13, TRIM14, TRIM28, TRIM3, TRIM39, TRIM9, TRMT44, TRNAU1AP,
TRRAP, TRUB1, TSACC, TSC1, TSLIG1, TSPAN31, TSPAN4, TSPO, TSPYL2, TTC14, TTC17, TTC22, TTC4, TTC8, TTC9C, TTLL4, TTLL5, TTLL7, TUBGCP3, TUBGCP6, TXN, TXNDC12, TXNL1, TYW3, U2SURP,
UAP1L1, UBALD1, UBAP2, UBE2C, UBE2I, UBE2J2, UBE2Q2, UBE2T, UBL5, UBP1, UBR7, UBXN1, UBXN8, UGDH, UGGT1, UGT1A1, UHRF2, ULK2, ULK3, UNC13B, UNK, UPB1, UPP1, UROS, USP14,
USP16, USP19, USP2, USP21, USP32, USP36, USP4, USP6, UTP15, UTP3, UVRAG, UXS1, UXT, VAMP4, VCP, VCPIP1, VEGFD, VHL, VMP1, VPS13B, VPS26C, VPS37C, VPS8, VSNL1, VSTM2A,
VTI1B, VWA7, WAPL, WDR25, WDR36, WDR4, WDR45, WDR5B, WDR70, WIPI1, WIPI2, WRN, WRNIP1, WSB1, WWTR1, XPNPEP1, XPO1, XRCC5, XXYLT1, YARS1, YIPF1, YIPF5, YIPF6, YJU2B, YOD1,
YWHAE, ZBTB40, ZBTB6, ZC3H6, ZCCHC17, ZCCHC9, ZDHHC12, ZDHHC14, ZER1, ZFHX2, ZFP2, ZFYVE16, ZFYVE21, ZHX2, ZMAT1, ZMYM4, ZNF292, ZSCAN20, ZSWIM7, ZUP1, ZW10, ZWINT

Study: PMC8033524
